Phenotype: absent intracranial segment of vertebral artery
Species: Mus musculus
Database: Mouse Genome Informatics, Mammalian Phenotype annotations of single-gene genotypes
Description: absence of a segment of a vertebral artery when the absent segment would normally be located inside the skull
Identifier: MP:0013914
Synonyms: absent fourth segment of vertebral artery; absent intracranial vertebral artery segment; absent intradural vertebral artery segment
Parent terms: is a abnormal vertebral artery morphology

Genes whose perturbation gives this phenotype (3):
- Rpgrip1l (Rpgrip1-like): Rpgrip1l<tm1a(EUCOMM)Wtsi>/Rpgrip1l<tm1a(EUCOMM)Wtsi>
- Cirsr (corepressor of RBPJ and splicing regulator): Cir1<tm3a(KOMP)Wtsi>/Cir1<tm3a(KOMP)Wtsi>
- Morc2a (microrchidia 2A): Morc2a<em1(IMPC)Wtsi>/Morc2a<em1(IMPC)Wtsi>
